Abnormal Circulating Cholesterol Level MP:0000180
Mus musculus, Enrichr library MGI Mammalian Phenotype Level 4 2024

Set type: genes associated with a phenotype
Resource: http://www.informatics.jax.org/

Genes (28):
- Abcg5 (ATP binding cassette subfamily G member 5)
- Alms1 (ALMS1, centrosome and basal body associated)
- Amacr (alpha-methylacyl-CoA racemase)
- Apob (apolipoprotein B)
- Apoc1 (apolipoprotein C-I)
- Apoc2 (apolipoprotein C2)
- Apoe (apolipoprotein E)
- Scp2 (sterol carrier protein 2, liver)
- Cyp27a1 (cytochrome P450, family 27, subfamily a, polypeptide 1)
- Dhcr24 (24-dehydrocholesterol reductase)
- Hsd11b1 (hydroxysteroid 11-beta dehydrogenase 1)
- Klb (klotho beta)
- Ldlr (low density lipoprotein receptor)
- Lep (leptin)
- Lepr (leptin receptor)
- Lipc (lipase C, hepatic type)
- Lipe (lipase E, hormone sensitive type)
- Gck (glucokinase)
- Mttp (microsomal triglyceride transfer protein)
- Oca2 (oculocutaneous albinism II)
- Pemt (phosphatidylethanolamine N-methyltransferase)
- Pla2g15 (phospholipase A2, group XV)
- Plscr3 (phospholipid scramblase 3)
- Pltp (phospholipid transfer protein)
- Rock2 (Rho-associated coiled-coil containing protein kinase 2)
- Scarb1 (scavenger receptor class B, member 1)
- Steap4 (STEAP family member 4)
- Tlr2 (toll-like receptor 2)
